Organism: Homo sapiens
Source: miEAA, miRPathDB GO Molecular function mature

microRNAs (1):
hsa-miR-1-3p

microRNA set: volume-sensitive anion channel activity
